Organism: Homo sapiens
Source: Harmonizome dataset NURSA Protein-Protein Interactions
Set type: interacting protein
Association: protein-protein associations by co-occurrence of proteins in complexes recovered using IP-MS
Measurement: protein complex by immuno-precipitation followed by mass spectrometry

Genes (1):
KDM1A

Gene set: ZMYM2
zinc finger, MYM-type 2. The protein encoded by this gene is a zinc finger protein that may act as a transcription factor. The encoded protein may be part of a BHC histone deacetylase complex. Translocation of this gene with the fibroblast growth factor receptor-1 gene (FGFR1) results in a fusion gene, which may be a cause of stem cell leukemia lymphoma syndrome (SCLL). Several transcript variants encoding the same protein have been found for this gene. [provided by RefSeq, Jul 2010] (NCBI Entrez Gene Database, 7750)
Link: http://www.ncbi.nlm.nih.gov/gene/7750
